Organism: Homo sapiens
Source: TFLink, small- and large-scale evidence

Targets (248):
ABCA7, ADARB1, ADGRG1, ADSS1, AGAP3, ALKBH2, ANGPTL4, ANKMY1, ANP32E, ANXA2, AOAH, ARHGAP11B, ARHGAP6, ARHGEF1, ARRB2, ARSA, ASB3, ASPSCR1, ATAD2, ATP6V1D, ATP8A2, ATPAF2, AVPR2, BBX, BLK,
BTN2A2, C12orf57, C17orf75, C2CD2, CACFD1, CALB2, CALY, CAPZA2, CAPZA3, CARD10, CASC3, CASZ1, CBFA2T3, CCDC107, CCDC80, CCDC97, CCNI, CDC42EP4, CDK13, CHAC2, CHD4, CIC, CLASP1, CLEC10A, CMSS1,
CNGB1, CNOT2, CNOT6L, CNPY2, COL6A2, CPAMD8, CPT2, CSNK2B, DAZAP1, DCAF17, DDX39B, DIXDC1, DNAJB4, DPF1, DPH3, ECE1, EFHB, EIF2S1, ELL, ERAP1, ERCC1, ESPNL, ETV4, FBXO24, FCHSD2,
FGD2, FGD3, FKSG62, FN3KRP, FRS3, FTCD, FUS, GCDH, GDF11, GFI1B, GFY, GID4, GNA15, GNAQ, GNLY, GPANK1, GSTA4, GYG1, HDAC5, HEXIM1, HMGCR, IK, INHA, ITGB2, JOSD2,
KBTBD4, KCNH2, KCNN4, KCTD10, KDM3A, KDM5C, KIRREL2, KLHDC9, KMT5C, LACTB2, LMF1, LRCH4, LRRC37B, MECOM, MED16, MED22, METTL8, MPHOSPH9, MPP2, MRPL39, MRPL43, MXI1, NCOR2, NDUFA2, NDUFB9,
NDUFS3, NECAP1, NIPAL1, NKAPD1, NOD2, NPEPL1, NR2F6, NRSN2, NT5DC3, NUMBL, NUP155, OBSL1, ODR4, OSBPL2, OXNAD1, P3H3, PALM3, PAM16, PARP2, PBLD, PCBP2, PCBP4, PCDH1, PCGF3, PIH1D2,
PITRM1, PITX2, PLCD1, PLCZ1, PLIN3, PLK5, PLRG1, PLXDC1, PLXNB1, PODNL1, POGLUT1, POLDIP3, POU2F3, PRPF3, PRSS22, PRSS8, PTGES3, PTH2, PTK2B, PTP4A2, RAB7B, RAD52, RASGRF2, RICTOR, RIMBP3,
RIMBP3B, RNFT2, RPAP3, RPL36, RPL7A, RTBDN, SANBR, SARS2, SCCPDH, SCN5A, SEMA4D, SEPTIN5, SET, SF3A3, SFT2D2, SLC16A5, SLC22A7, SLC37A3, SLC4A1AP, SLC5A1, SLC8A2, SOX8, SP8, SPOP, SPRED1,
SPSB1, SPTBN4, SRFBP1, SRP54, SRRT, SRSF3, STAT6, STXBP2, SUPT7L, SUPV3L1, SYN3, SYNCRIP, SYNGAP1, TCP11L2, TESMIN, TFAP2A, THRB, TMCC2, TMCC3, TMEM259, TOM1, TP53INP2, TPR, TRAPPC9, TRMO,
TSC1, TSC22D4, TSPOAP1, TTC32, TTI2, TWNK, UBC, UBE2I, UBE2Q2P16, UBE2QL1, UBE3B, VANGL1, VPS37D, WDR74, YARS2, YIF1B, YJU2, ZBED5, ZCCHC24, ZNF146, ZNF207, ZNF260, ZNF565

Transcription factor: CDC5L (cell division cycle 5 like)
